Organism: Mus musculus
Source: Alliance of Genome Resources curated wild-type expression
Aspect: anatomical structure

Genes expressed here (17):
- Adamts15 (ADAM metallopeptidase with thrombospondin type 1 motif 15): (TS23, immunohistochemistry) PMID:24220035
- Ank (progressive ankylosis): (TS28, RNA in situ) PMID:12056852
- Barx2 (BarH-like homeobox 2): (TS21, immunohistochemistry) PMID:22076929
- Col10a1 (collagen, type X, alpha 1): (TS28, RNA in situ) PMID:12056852
- Col2a1 (collagen, type II, alpha 1): (TS28, RNA in situ) PMID:12056852
- Ddit3 (DNA-damage inducible transcript 3): (TS28, RT-PCR) PMID:22154935
- Enpp2 (ectonucleotide pyrophosphatase/phosphodiesterase 2): (TS24, RNA in situ) PMID:10473125; (TS24, RNA in situ) PMID:9853961
- Ero1b (endoplasmic reticulum oxidoreductase 1 beta): (TS28, RT-PCR) PMID:22154935
- Gadd45a (growth arrest and DNA-damage-inducible 45 alpha): (TS28, RT-PCR) PMID:22154935
- Gdf5 (growth differentiation factor 5): (TS22, RNA in situ) PMID:14613311
- Gsc (goosecoid homeobox): (TS22, RNA in situ) PMID:9566956
- Hspa5 (heat shock protein family A (Hsp70) member 5): (TS28, RT-PCR) PMID:22154935
- Ppp1r15a (protein phosphatase 1, regulatory subunit 15A): (TS28, RT-PCR) PMID:22154935
- Rnd3 (Rho family GTPase 3): (TS22, knock-in reporter) PMID:21552537
- Smoc1 (SPARC related modular calcium binding 1): (TS21, RNA in situ) PMID:21194678
- Stc1 (stanniocalcin 1): (TS23, RNA in situ) PMID:11691643
- Xbp1 (X-box binding protein 1): (TS28, RT-PCR) PMID:22154935

Further genes annotated to more specific terms (78):
Acan Bax Bcl2 Boc Casp1 Ccl3 Cdon Chrd Cilp Cilp2 Col1a1 Col22a1 Comp Dcx Dkk3 Dot1l Dpt Ecm1 Edil3 Egr1 Hottip Hoxa11 Hoxc10 Hoxc11 Hoxd10
Hoxd11 Hoxd12 Hoxd13 Hoxd9 Htra1 Igf1 Igf1r Igfbp2 Igfbp3 Igfbp4 Igfbp5 Irx1 Irx2 Laptm5 Lox Met Mir455 Mmp13 Mmp14 Nfatc1 Nherf1 Osmr Pclaf Pcna Ptn
Rbp4 Rgs5 Robo1 Robo2 Rspo2 Rspry1 Scx Selenop Sfrp1 Sfrp2 Slit3 Snorc Socs2 Sox11 Sox9 Sulf1 Sulf2 Tgfb1 Tgfbi Thbs2 Timp1 Timp2 Timp3 Tnc Tnmd
Trps1 Tspan15 Zfp449

Structure: hindlimb joint
Identifier: EMAPA:32635
Parent terms: is a limb joint; part of hindlimb
Child terms with annotated genes: hip joint (4); knee joint (56); foot joint (26); ankle joint (5)
